Organism: Homo sapiens
Source: LncTarD

Positively regulated targets (1):
- ZFX (zinc finger protein X-linked): Malignant glioma, ceRNA(miR-655-3p), cell proliferation(+);cell invasion(+);cell migration(+); PMID 32779154

Regulator (lncRNA or gene): NFIA-AS2 (NFIA antisense RNA 2)
